microRNA set: adenosylhomocysteinase activity (GO:0004013)
Species: Homo sapiens
Database: miEAA, GO Annotations indirect mature

microRNAs (127):
- hsa-miR-4725-3p
- hsa-miR-98-5p
- hsa-miR-6893-5p
- hsa-miR-6864-3p
- hsa-miR-10b-5p
- hsa-miR-6072
- hsa-miR-4269
- hsa-miR-4434
- hsa-miR-92a-3p
- hsa-miR-593-3p
- hsa-miR-185-5p
- hsa-miR-196a-3p
- hsa-miR-665
- hsa-let-7f-5p
- hsa-miR-6818-3p
- hsa-miR-4650-5p
- hsa-miR-3123
- hsa-let-7i-5p
- hsa-miR-548s
- hsa-miR-3976
- hsa-miR-6784-3p
- hsa-miR-6715b-5p
- hsa-miR-4649-3p
- hsa-miR-620
- hsa-miR-6840-3p
- hsa-miR-6734-3p
- hsa-miR-1277-5p
- hsa-miR-6807-5p
- hsa-miR-1283
- hsa-miR-3926
- hsa-miR-4458
- hsa-miR-4306
- hsa-miR-5011-5p
- hsa-miR-4500
- hsa-miR-6868-3p
- hsa-miR-197-5p
- hsa-miR-6894-5p
- hsa-miR-190a-3p
- hsa-let-7g-5p
- hsa-miR-4747-5p
- hsa-miR-7152-5p
- hsa-miR-6755-5p
- hsa-miR-3927-3p
- hsa-miR-10a-5p
- hsa-miR-4531
- hsa-miR-3187-5p
- hsa-miR-487b-5p
- hsa-miR-6808-5p
- hsa-miR-4421
- hsa-miR-1827
- hsa-miR-6730-5p
- hsa-miR-4650-3p
- hsa-miR-6860
- hsa-miR-5699-3p
- hsa-miR-3074-5p
- hsa-miR-3606-5p
- hsa-miR-4645-5p
- hsa-let-7e-5p
- hsa-miR-6849-3p
- hsa-miR-769-5p
- hsa-miR-4516
- hsa-miR-1224-3p
- hsa-let-7b-5p
- hsa-miR-5192
- hsa-miR-3190-5p
- hsa-miR-3672
- hsa-miR-3132
- hsa-miR-375-3p
- hsa-miR-6895-3p
- hsa-miR-4644
- hsa-miR-593-5p
- hsa-miR-340-5p
- hsa-miR-4786-5p
- hsa-miR-4433a-3p
- hsa-miR-16-5p
- hsa-miR-3202
- hsa-miR-3924
- hsa-miR-6895-5p
- hsa-miR-4768-3p
- hsa-miR-488-3p
- hsa-miR-5681a
- hsa-miR-1277-3p
- hsa-miR-5703
- hsa-miR-3185
- hsa-miR-4271
- hsa-let-7c-5p
- hsa-miR-3667-3p
- hsa-miR-1233-3p
- hsa-miR-661
- hsa-miR-3690
- hsa-miR-6875-3p
- hsa-miR-5591-3p
- hsa-miR-5196-5p
- hsa-miR-130b-5p
- hsa-miR-670-3p
- hsa-miR-4673
- hsa-miR-1270
- hsa-miR-6862-3p
- hsa-miR-6891-3p
- hsa-miR-29b-1-5p
- hsa-miR-1229-3p
- hsa-miR-141-5p
- hsa-miR-4254
- hsa-miR-6783-3p
- hsa-miR-4753-3p
- hsa-miR-3124-3p
- hsa-miR-4684-5p
- hsa-miR-939-3p
- hsa-miR-612
- hsa-miR-487a-5p
- hsa-miR-3611
- hsa-miR-5197-3p
- hsa-miR-4722-5p
- hsa-miR-6780b-5p
- hsa-miR-3914
- hsa-miR-6831-5p
- hsa-miR-5189-5p
- hsa-miR-4699-3p
- hsa-miR-140-3p
- hsa-miR-1285-3p
- hsa-miR-1343-3p
- hsa-miR-1225-3p
- hsa-miR-940
- hsa-let-7d-5p
- hsa-miR-339-5p
- hsa-let-7a-5p
- hsa-miR-6732-3p
